Senescence and Autophagy in Cancer
Homo sapiens, miEAA, miRPathDB WikiPathways mature

microRNAs (136):
- hsa-let-7a-5p
- hsa-let-7c-5p
- hsa-let-7d-5p
- hsa-let-7g-5p
- hsa-let-7i-5p
- hsa-miR-106a-5p
- hsa-miR-106b-3p
- hsa-miR-1231
- hsa-miR-124-3p
- hsa-miR-125a-5p
- hsa-miR-125b-1-3p
- hsa-miR-125b-5p
- hsa-miR-1268a
- hsa-miR-1268b
- hsa-miR-133a-3p
- hsa-miR-133b
- hsa-miR-135a-5p
- hsa-miR-139-5p
- hsa-miR-141-3p
- hsa-miR-142-3p
- hsa-miR-143-3p
- hsa-miR-145-5p
- hsa-miR-146a-5p
- hsa-miR-148a-3p
- hsa-miR-150-3p
- hsa-miR-152-3p
- hsa-miR-15a-5p
- hsa-miR-15b-5p
- hsa-miR-16-2-3p
- hsa-miR-16-5p
- hsa-miR-17-5p
- hsa-miR-181a-5p
- hsa-miR-181b-5p
- hsa-miR-182-5p
- hsa-miR-185-5p
- hsa-miR-18a-5p
- hsa-miR-18b-3p
- hsa-miR-1909-5p
- hsa-miR-193a-3p
- hsa-miR-195-5p
- hsa-miR-196b-5p
- hsa-miR-199a-3p
- hsa-miR-199a-5p
- hsa-miR-19a-3p
- hsa-miR-200a-3p
- hsa-miR-200b-3p
- hsa-miR-200c-3p
- hsa-miR-200c-5p
- hsa-miR-202-3p
- hsa-miR-203a-3p
- hsa-miR-203a-5p
- hsa-miR-204-5p
- hsa-miR-205-5p
- hsa-miR-208a-3p
- hsa-miR-208b-3p
- hsa-miR-20a-5p
- hsa-miR-20b-5p
- hsa-miR-21-5p
- hsa-miR-214-3p
- hsa-miR-215-5p
- hsa-miR-22-3p
- hsa-miR-223-3p
- hsa-miR-224-5p
- hsa-miR-2355-3p
- hsa-miR-23a-3p
- hsa-miR-23b-3p
- hsa-miR-24-3p
- hsa-miR-26a-1-3p
- hsa-miR-26a-5p
- hsa-miR-27a-3p
- hsa-miR-28-5p
- hsa-miR-29a-3p
- hsa-miR-29a-5p
- hsa-miR-29b-1-5p
- hsa-miR-29b-3p
- hsa-miR-29c-3p
- hsa-miR-3065-5p
- hsa-miR-30a-5p
- hsa-miR-3197
- hsa-miR-34a-3p
- hsa-miR-34a-5p
- hsa-miR-34c-5p
- hsa-miR-3609
- hsa-miR-3617-3p
- hsa-miR-3619-3p
- hsa-miR-376c-3p
- hsa-miR-380-3p
- hsa-miR-3928-5p
- hsa-miR-425-5p
- hsa-miR-4272
- hsa-miR-4281
- hsa-miR-429
- hsa-miR-4310
- hsa-miR-4328
- hsa-miR-448
- hsa-miR-449a
- hsa-miR-450a-2-3p
- hsa-miR-451a
- hsa-miR-452-5p
- hsa-miR-4675
- hsa-miR-4741
- hsa-miR-4783-5p
- hsa-miR-4789-5p
- hsa-miR-4791
- hsa-miR-486-5p
- hsa-miR-487b-3p
- hsa-miR-488-5p
- hsa-miR-492
- hsa-miR-494-3p
- hsa-miR-497-5p
- hsa-miR-5003-5p
- hsa-miR-518c-3p
- hsa-miR-520f-3p
- hsa-miR-574-3p
- hsa-miR-585-3p
- hsa-miR-590-5p
- hsa-miR-6074
- hsa-miR-633
- hsa-miR-663a
- hsa-miR-668-3p
- hsa-miR-6728-5p
- hsa-miR-6740-5p
- hsa-miR-675-3p
- hsa-miR-6759-3p
- hsa-miR-6789-5p
- hsa-miR-6806-3p
- hsa-miR-6808-3p
- hsa-miR-6813-5p
- hsa-miR-6857-5p
- hsa-miR-6882-5p
- hsa-miR-708-5p
- hsa-miR-7157-5p
- hsa-miR-7978
- hsa-miR-92a-1-5p
- hsa-miR-96-5p
- hsa-miR-98-5p
